corpus callosum development
Homo sapiens, Gene Ontology annotations

The process whose specific outcome is the progression of the corpus callosum over time, from its formation to the mature structure. The corpus callosum is a thick bundle of nerve fibers comprising a commissural plate connecting the two cerebral hemispheres. It consists of contralateral axon projections that provide communication between the right and left cerebral hemispheres.

Identifier: GO:0022038
Parent terms: is a animal gross anatomical part developmental process; part of telencephalon development
Child terms with annotated genes: corpus callosum morphogenesis (3)
Aspect: biological process
Evidence codes: IEA electronic annotation; ISS sequence or structural similarity

Genes annotated directly (5):
- RTN4R (reticulon 4 receptor): involved in, ISS; IEA
- EPHB2 (EPH receptor B2): involved in, ISS; IEA
- RYK (receptor like tyrosine kinase): involved in, ISS
- EPHB3 (EPH receptor B3): involved in, ISS; IEA
- NSUN5 (NOP2/Sun RNA methyltransferase 5): involved in, ISS

Genes annotated directly: involved in, IEA (5):
- RTN4RL2 (reticulon 4 receptor like 2)
- LPAR1 (lysophosphatidic acid receptor 1)
- KCNA2 (potassium voltage-gated channel subfamily A member 2)
- RTN4RL1 (reticulon 4 receptor like 1)
- KCNC1 (potassium voltage-gated channel subfamily C member 1)

Further genes annotated to more specific terms (3):
C12orf57, PAFAH1B1, SZT2
